Organism: Homo sapiens
Source: LncTarD

Positively regulated targets (1):
- VIM (vimentin): Gallbladder cancer, cell migration(+);cell invasion(+); PMID 26448925

Negatively regulated targets (1):
- CTNNB1 (catenin beta 1): Gallbladder cancer, cell migration(+);cell invasion(+); PMID 26448925

Regulator (lncRNA or gene): FAM30A (family with sequence similarity 30 member A)
